# autosomal dominant intellectual developmental disorder 58

Organism: Danio rerio
Source: Alliance of Genome Resources disease annotations
Evidence codes: IEA electronic annotation

An autosomal dominant intellectual developmental disorder that has material basis in heterozygous mutation in the SET gene on chromosome 9q34.

Associated genes (2):
- setb (SET nuclear proto-oncogene b): implicated via orthology, IEA based on SET (Hsa)
- seta (SET nuclear proto-oncogene a): implicated via orthology, IEA based on SET (Hsa)

Identifier: DOID:0061032
Synonyms: Autosomal Dominant Mental Retardation 58; INTELLECTUAL DISABILITY, AUTOSOMAL DOMINANT 58; MRD58
Parent terms: is a autosomal dominant intellectual developmental disorder
